# wing vein L5

Organism: Drosophila melanogaster
Source: Alliance of Genome Resources curated wild-type expression

The fifth most anterior longitudinal vein of the wing blade (Sturtevant and Bier, 1995; Stark et al., 1999; Alba et al., 2021). It encompasses the anterior cubital vein (prior to branching) and the first anterior cubital vein (Sturtevant and Bier, 1995; Fabian et al., 2016; Alba et al., 2021).

Genes expressed here (8):
- ac (achaete): (third instar larval stage, immunohistochemistry) PMID:2044964
- aos (argos): (pupal stage P6, in situ reporter) PMID:10952893
- dpp (decapentaplegic): (pupal stage, in situ reporter) PMID:15704110
- dpy (dumpy): (pupal stage P5, in situ reporter) PMID:26190146
- nan (nanchung): (adult stage, in situ reporter) PMID:19874792
- nocte (no circadian temperature entrainment): (adult stage, in situ reporter) PMID:19874792
- per (period): (adult stage, in situ reporter) PMID:19874792
- rho (rhomboid): (pupal stage P6, in situ reporter) PMID:10952893; (pupal stage, RNA in situ) PMID:8504935; 1 more

Identifier: FBbt:00004763
Parent terms: is a longitudinal vein
